Term: hypertrophic cardiomyopathy
Species: Homo sapiens
Database: DISEASES (Jensen lab), knowledge channel; confidence from 1 to 5
Description: An intrinsic cardiomyopathy that is characterized by abnormal thickening (hypertrophy) of the heart without any obvious cause.
Identifier: DOID:11984
Synonyms: hypertrophic cardiomyopathies; hypertrophic obstructive cardiomyopathies; hypertrophic obstructive cardiomyopathy
Parent terms: is a intrinsic cardiomyopathy; is a subvalvular aortic stenosis
Child terms with annotated genes: familial hypertrophic cardiomyopathy (19); nuclear type mitochondrial complex I deficiency 20 (1)

Genes annotated directly: confidence 5, MedlinePlus (19):
- ACTC1 (actin alpha cardiac muscle 1)
- ACTN2 (actinin alpha 2)
- CALR3 (calreticulin 3)
- CSRP3 (cysteine and glycine rich protein 3)
- JPH2 (junctophilin 2)
- MYBPC3 (myosin binding protein C3)
- MYH7 (myosin heavy chain 7)
- MYL2 (myosin light chain 2)
- MYL3 (myosin light chain 3)
- MYOZ2 (myozenin 2)
- NEXN (nexilin F-actin binding protein)
- PLN (phospholamban)
- PRKAG2 (protein kinase AMP-activated non-catalytic subunit gamma 2)
- TCAP (titin-cap)
- TNNI3 (troponin I3, cardiac type)
- TNNT2 (troponin T2, cardiac type)
- TPM1 (tropomyosin 1)
- TTN (titin)
- VCL (vinculin)

Further genes annotated to more specific terms (1):
ACAD9
